Relations of Homo sapiens SLC30A3 in curated interaction databases, through Pathway Commons

SLC30A3 interacts with AP3B1 (BioGRID/HPRD) [PMID 14657250]; AP3D1 (HPRD) [PMID 14657250]; AP3S1 (HPRD) [PMID 14657250]; CD40 (IntAct/BioGRID) [PMID 32296183]; CGRRF1 (IntAct/BioGRID) [PMID 32296183]; DNAJC5 (BioGRID) [PMID 29997244]; ELOVL4 (IntAct/BioGRID) [PMID 32296183]; FCRL3 (IntAct/BioGRID) [PMID 32296183]; GJA8 (IntAct/BioGRID) [PMID 32296183]; GOLM1 (IntAct/BioGRID) [PMID 32296183]; GPR152 (IntAct/BioGRID) [PMID 32296183]; GPR42 (IntAct/BioGRID) [PMID 32296183]; GPX8 (IntAct/BioGRID) [PMID 32296183]; HSD17B13 (IntAct/BioGRID) [PMID 32296183]; KCNE3 (BioGRID) [PMID 33961781]; KCNE4 (BioGRID) [PMID 33961781]; LAMP3 (BioGRID) [PMID 34079125]; LMNA (BioGRID) [PMID 24623722]; NAALADL2 (IntAct/BioGRID) [PMID 25416956]; OCIAD1 (IntAct/BioGRID) [PMID 32296183, 33961781]; RC3H1 (BioGRID) [PMID 30209976]; RETREG3 (IntAct/BioGRID) [PMID 32296183]; RNF19B (IntAct/BioGRID) [PMID 32296183]; RTN3 (IntAct/BioGRID) [PMID 32296183]; SCN3B (IntAct/BioGRID) [PMID 32296183].
SLC30A3 interacts with SGPL1 (IntAct/BioGRID) [PMID 32296183]; SLC10A6 (IntAct/BioGRID) [PMID 32296183]; SLC30A1 (IntAct) [PMID 25657003]; SLC30A10 (IntAct/BioGRID) [PMID 26728129]; SLC30A2 (IntAct/BioGRID) [PMID 25657003, 26728129]; SLC30A4 (IntAct/BioGRID) [PMID 25657003, 26728129]; SLC30A8 (IntAct/BioGRID) [PMID 32296183]; SLC34A2 (IntAct/BioGRID) [PMID 32296183]; SLC35C2 (IntAct/BioGRID) [PMID 32296183]; SYP (BioGRID) [PMID 26728129]; TFRC (IntAct) [PMID 26728129]; TMEM14B (IntAct/BioGRID) [PMID 32296183]; TMEM242 (IntAct/BioGRID) [PMID 32296183]; TSPAN8 (BioGRID) [PMID 33961781].